Organism: Homo sapiens
Source: Alliance of Genome Resources disease annotations
Evidence codes: IAGP association of genotype and phenotype; IEA electronic annotation

Associated genes (1):
- FOXE1 (forkhead box E1): implicated, IAGP | implicated via orthology, IEA based on Foxe1 (Mmu)

Disease: Bamforth-Lazarus syndrome
A hypothyroidism that is characterized by thyroid dysgenesis, cleft palate, spiky hair and bifid epiglottis, has material basis in homozygous mutation in the FKHL15 gene on chromosome 9q22.
Identifier: DOID:0050655
Synonyms: athyroidal hypothyroidism with spiky hair and cleft palate; Bamforth syndrome; BAMLAZ; Hypothyroidism cleft palate; hypothyroidism, thyroidal or athyroidal, with spiky hair and cleft palate; thyroidal hypothyroidism with spiky hair and cleft palate
Parent terms: is a hypothyroidism; is a hair disease; is a cleft palate; is a Multiple Abnormalities
